Organism: Homo sapiens
Source: DSigDB
Evidence: Therapeutic Target Database

Inhibitor (5):
CHRM1, CHRM3, CHRM5, CHRM4, CHRM2

Compound: CHEMBL167689
